GO term: isoleucine-tRNA ligase activity
Species: Gallus gallus
Database: Gene Ontology annotations
Description: Catalysis of the reaction: L-isoleucine + ATP + tRNA(Ile) = L-isoleucyl-tRNA(Ile) + AMP + diphosphate + 2 H+.
Identifier: GO:0004822
Synonyms: isoleucyl-tRNA synthetase activity
Parent terms: is a aminoacyl-tRNA ligase activity
Aspect: molecular function
Evidence codes: IBA biological aspect of ancestor; IEA electronic annotation; ISS sequence or structural similarity

Genes annotated directly (2):
- IARS (isoleucyl-tRNA synthetase): enables, IEA; IBA
- IARS2 (isoleucyl-tRNA synthetase 2, mitochondrial): enables, IEA; ISS; IBA
